Organism: Homo sapiens
Source: Enrichr library Rare Diseases GeneRIF Gene Lists
Set type: genes associated with a disease
Resource: https://www.ncbi.nlm.nih.gov/gene/about-generif

Genes (190):
ACHE, ACTN4, ACTR2, ACTR3, AFAP1-AS1, AGT, AIFM1, AKT1, AKT3, ALK, ANO1, APOB, ARID1B, ARMS2, ARTN, AXIN2, BBS2, BCL2, BDNF, BMP10, BMP2, BMP5, BMPR1A, CALB2, CALR,
CAPN10, CASR, CELSR3, CFH, CXCR4, CYP2B6, CYP3A5, DNMT3B, DPF3, DSCAM, DUSP6, DVL1, DVL2, DVL3, EDN3, EDNRB, EIF4A3, ELP1, FABP7, FHL1, FOXA1, FZD3, GABRG2, GAL, GAP43,
GDNF, GEMIN2, GFRA1, GFRA2, GFRA3, GFRA4, GHRL, GJA1, GJB2, GJD2, GLI1, GLI2, GLI3, GNB3, GSTM1, GSTP1, GSTT1, HAND2, HCN3, HOTTIP, HOXA13, HOXA9, HOXB5, HOXB7, IHH,
IL11, IL17RA, IL36G, IL36R, INMT, ITGB2, ITPKC, JAG2, KCNH2, KCNK2, KCNN2, KCNN3, KIFBP, KIT, KLF4, L1CAM, LAMA1, LAMA2, LAMA5, MAP2, MAPK1, MECP2, MEIS3, MIR124-1, MIR124-2,
MIR124-3, MIR141, MIR146A, MIR150, MIR181A2, MIR192, MIR195, MIR200A, MIR206, MIR215, MIR218-1, MIR24-1, MIR369, MIR483, MIR637, MIRLET7A1, MITF, MMP13, MTRNR2L12, MUC2, NID1, NKX2-1, NLGN1, NLGN2, NOD2,
NONO, NOSIP, NOTCH1, NRG1, NRG3, NRTN, NRXN1, NTRK3, PAX6, PCDHA9, PDGFRA, PHOX2B, PIGO, PIGV, PLAG1, POP1, PRMT1, PROK1, PROKR1, PROKR2, PRPH, PSPN, PTCH1, PTEN, PTPN22,
RAC1, RAC2, RAP1B, RBPMS2, RELN, RET, RMRP, ROBO1, ROCK1, RPP40, RSAD2, SCN11A, SEMA3A, SEMA3C, SEMA3D, SH2B1, SHH, SIGLEC8, SLC6A20, SLIT2, SOX10, SPDEF, SRY, SVEP1, TCF4,
TCF7L2, TFF3, TGFB1, TLX3, TPH2, TRAF3IP2, TUBA1A, UTP25, VAMP5, VCL, WNT3A, WNT8A, WNT8B, ZEB2, ZNF609

Set: Hirschsprung's disease
